Organism: Mus musculus
Source: Enrichr library Allen Brain Atlas
Set type: genes expressed above or below the brain average in a brain structure
Resource: http://www.brain-map.org/

Up-regulated or higher (301):
Plekha3, Tuft1, ZNF688, Slc6a2, Rps18, Smad9, Leng1, Calcb, Dgcr2, Casq2, Nhlh2, Slc7a6, Slc18a2, Rimklb, Med21, Isl1, Gpc5, Glb1, Fgfr1, Mnx1, Pygl, Glra3, Nek3, Slc4a4, Col1a2,
Crygb, Cdc7, Tacr1, Kcnb2, Egflam, Hmgcll1, Fen1, Plxna1, Ern1, Ptx3, Scamp1, Insc, Dnm3, Bnc2, Btnl9, Ift122, Ephb1, Mapkbp1, Rdm1, Prop1, Ddx51, Lpcat3, Ncam1, Pnck, Fcrl5,
Sema3c, Nhej1, Atp2a3, Myo1e, Lrrc24, Nup37, Neurod1, Mrpl10, Gtpbp4, Scrib, Adipor1, C11ORF53, Rpa2, Kcnj1, Usp9x, Slc10a4, Rgs10, Hectd3, C5ORF63, Stbd1, Gsdmd, Lsm5, Arl10, Arhgap5, Msn,
Trhr, Zcchc2, Klk10, Lpcat2, Mettl16, Gjd3, Hnf4g, Sh2d6, Drd5, Mybphl, Galnt12, KIAA0430, Polr2m, Phf8, Rcan3, Plpp4, Nfatc2, Mmp13, Slc7a7, Cldn16, Tsen15, Ppef1, Serf2, Nme2, C3ORF58,
Peg3, Fchsd2, Nod1, Hnrnpr, Haus4, Gpr149, Mycbp, Lrrtm2, Tspan6, Six6, Gdf10, C21ORF2, Galm, Tysnd1, Acadl, Coxfa4l2, Abcc12, Grp, Heatr5a, Ttc23l, Scgn, Mecp2, Lif, Ptov1, RPS4Y1,
Cfl2, Aqp2, Lrguk, Pcdhgc4, Tmem86b, Scgb3a1, Tecta, Ptprc, Prickle3, Shroom4, Cygb, Tyms, Rgs17, Me1, Dnase1, Zfp1, Rps20, Tbkbp1, Neurod4, Hmcn1, Gsdme, Fyttd1, Chat, Ngfr, Sun3,
Fignl1, Prkn, Slc9a3, Kcng2, Gng13, Usp6nl, Wnt2, Rxylt1, Aida, Cbln3, En1, Gabrq, Naxe, Gadd45gip1, KIAA1024L, Wdr59, Nup205, Klhl1, Rpgrip1l, Rpain, Grem2, Srp14, S100a9, S1pr3, Krt14,
Dcaf15, Stag2, Ttll10, Lhx1, P2ry13, Flii, Tacr2, Kcnk5, Tgfbr2, Gnai2, Prdm16, Sp1, Washc4, Mrpl41, Mab21l1, ZNF483, Pigb, Chst8, Fastkd1, Zfp354b, Pold1, Ccdc61, Vezf1, Enpp4, Rac3,
Aff4, Polg2, Pax5, Cyth3, Crebl2, Jag2, Chn2, Ctse, LOC101929469, Nsd2, Vsx1, Edem3, Brdt, Cd209a, Itga8, Fndc7, Lilrb4a, Exosc1, Dtwd2, Phf1, Parvb, C19ORF81, Cited1, Cyth4, Alkbh6,
Ruvbl2, Pgm1, Fbxo5, Tmem19, DYNLT1, Apln, Styxl2, C5ORF15, Zfp219, Ubfd1, Zik1, Cidec, Lpcat1, Tyrp1, Maoa, Unc5cl, Col5a3, Klhl14, Dbh, Kcnk18, Wnt4, Amigo2, Scrt2, Slc29a2, Rwdd2a,
Efna2, Ogg1, Hpse, Jak1, Lims1, Ugt1a6a, Mcam, ZNF780B, Sytl1, Ugt2a2, Tmem117, Rab9b, Spag11b, Pik3ip1, Klk14, Prmt2, Gdpd1, Poglut1, Pcp2, Lrrc10b, Spaca3, Slc4a9, Dock6, Bean1, Trappc4,
Hoxa6, Eya3, S100a13, Or4b1, Igsf10, Fgd1, Snapc5, Alg10, Iqcb1, Stk17b, Cdkl1, Il12a, Sfxn4, Irx4, Btbd2, Kat2b, Kpna7, Tespa1, C9ORF89, AKR1C3, Cxxc4, Crygn, Tcp11x2, Lats1, Amigo3,
Tmem132c

Down-regulated or lower (300):
Enpp3, Clec4g, C14ORF79, Ap4m1, OR2T8, Psmb8, C3ORF52, Limk1, Med27, Fgl1, Ccdc182, Abl2, Ucp2, Cldn6, Nt5e, Uchl5, Slc12a7, Riok1, Med6, Mthfs, Fbxo8, Slc44a3, Pla2g3, Carm1, Col22a1,
Zscan20, Trip13, Sptlc3, Cdc14b, Mypn, Alppl2, UGT1A3, Rlbp1, Sh3rf3, Ankrd22, Prr5, Ccnj, Lmo7, Ciao3, Duoxa1, Tram2, Ankrd34a, Cimap1c, Gnpat, Itgam, Tshz2, Pdik1l, Pou2af3, Cnot8, Arrdc2,
Fance, Mtfr1, Hao2, Pdc, Uqcrq, Srbd1, Lpar5, Acot8, Tmem185b, Ern2, Ano2, Cst11, Rnf40, Wdr36, C12ORF60, Gpr15, Tmem119, Gpr35, Zfp691, Bcl2l2, Mpzl3, Tmem114, Galc, Cxcl17, Trpm6,
Casp8ap2, Tap2, Lair1, Il34, Fxyd1, Epsti1, Pkn2, Tmc2, Kcnh6, Mgst1, Anpep, Apoc2, Shmt1, Tapbpl, Slc25a32, Ftcd, Smtnl2, OR1L6, Tbck, Sec63, Trib3, Eddm3b, Bhmt, Adpgk, Arg1,
Slc16a5, Olah, Fbp2, Sypl2, Mbl2, Zxdc, Egr4, Timm22, Hgfac, Cnmd, Acvr1c, Golph3l, Ccnb1, Plac8, Dennd10, C9ORF40, Pkd1l2, Mfsd2b, Osgin1, Mettl22, C6ORF15, Zfp879, Tcl1, Twf2, Glipr2,
Polr3f, Hsd3b7, Dph3, Gbp7, Uggt2, Mei1, Nrarp, Slurp1, Npbwr1, Nt5c, Sspn, Gpx8, Lat2, Cinp, Gprasp3, Ebp, Tmed6, Dhfr, Vps4a, Rfc4, Cxcl13, Efcab7, Epcam, Bspry, Cd53,
Cwf19l1, Mgat1, Or56a3, Zfpl1, Tktl2, Mfap2, Npm3, Eefsec, C19ORF25, Or2t1, Or2t6, Pigw, Plin4, Cdc42ep5, Tas2r146-ps1, Lmbrd1, Tnfaip8l1, Hscb, C2, Mb, Cldn18, Fcgr2b, Nup155, Asb6, Eps8l2,
Nars2, Ctsk, Spryd4, Marchf3, Krt8, Klhl21, Ldoc1, Bcl7c, Tdrd3, Mical2, Ctsh, Ccs, Senp1, Mogat2, Ndst2, Srpk3, CYP3A5, Tarm1, Pgm2, Mpg, Prrx1, Vps16, Arr3, Tlr6, Mrpl14,
C10ORF62, Tyw1, Rpp40, Alg9, Rmnd5b, Traf5, Naa16, Srpx, Hoxa7, Maml3, Nxph2, Ehd2, Casp7, Aadac, Dpm3, Rmnd1, Gask1b, Myoz1, Fcer2a, Reg3g, C11ORF24, Fbxo6, Tnfaip2, Slc66a1, Bnip2,
Ect2, Rnf144b, Rnf2, Dmbt1, Mlx, Plek2, Cox16, Nemp1, Wipf1, Or8d4, Nectin2, Spata1, Dnase2a, Gemin4, Med7, Prps1l1, Hsd17b2, Nop16, Plpp2, Nsun6, Trpc7, Itih1, Surf6, Magt1, Adm,
Knl1, Rab27a, Napepld, C1d, Xkr8, Yap1, Anxa13, Gtf3c5, Sfxn2, Slc43a1, Hacd4, Mtmr10, C2ORF57, C10ORF82, Gtf2a1, Ascl2, Pou4f3, Cd96, Chtf18, Cfb, Il6ra, Farp2, Map3k10, ZNF416, C17ORF98,
Vps54, Grhpr, Il2rb, Krt84, Tmem53, Il18rap, Arx, Ppef2, Gas2l3, Atp10b, Phospho2, Tagln2, Spic, Peli1, Tbata, C1QTNF9B, Mpzl2, Terb1, Tex22, Alg3, Rnf185, Cib3, Tex28, Rnase13, OR4C45

Gene set: Parabrachial nucleus, lateral division, central lateral part
